# Flavopiridol

Organism: Homo sapiens
Source: Probes & Drugs

Targets (49):
- SYK (spleen associated tyrosine kinase): biochemical pActivity 6.1
- DYRK1B (dual specificity tyrosine phosphorylation regulated kinase 1B): biochemical pActivity 6.9
- PIM1 (Pim-1 proto-oncogene, serine/threonine kinase): biochemical pActivity 6.1
- CCNT1 (cyclin T1): biochemical pActivity 7.7
- CDC42BPA (CDC42 binding protein kinase alpha): biochemical pActivity 6.2
- PRKD2 (protein kinase D2): biochemical pActivity 5.9
- CAMK2D (calcium/calmodulin dependent protein kinase II delta): biochemical pActivity 5.7
- TAOK1 (TAO kinase 1): biochemical pActivity 6.1
- GSK3B (glycogen synthase kinase 3 beta): biochemical pActivity 6.4
- TBK1 (TANK binding kinase 1): biochemical pActivity 5.5
- CDK9 (cyclin dependent kinase 9): biochemical pActivity 9.2
- MKNK2 (MAPK interacting serine/threonine kinase 2): biochemical pActivity 5.3
- PRKCD (protein kinase C delta): biochemical pActivity 5.9
- DYRK1A (dual specificity tyrosine phosphorylation regulated kinase 1A): biochemical pActivity 6.1
- IRAK4 (interleukin 1 receptor associated kinase 4): biochemical pActivity 5.3
- GSK3A (glycogen synthase kinase 3 alpha): biochemical pActivity 6.1
- PTK2B (protein tyrosine kinase 2 beta): biochemical pActivity 5.8
- PIM3 (Pim-3 proto-oncogene, serine/threonine kinase): biochemical pActivity 5.9
- SRPK1 (SRSF protein kinase 1): biochemical pActivity 6.3
- MAPK12 (mitogen-activated protein kinase 12): biochemical pActivity 6.4
- CAMK2B (calcium/calmodulin dependent protein kinase II beta): biochemical pActivity 5.3
- CDK5 (cyclin dependent kinase 5): biochemical pActivity 7.6
- CCNA2 (cyclin A2): biochemical pActivity 6.77
- PRKD3 (protein kinase D3): biochemical pActivity 6.5
- MAPK14 (mitogen-activated protein kinase 14): biochemical pActivity 5.4
- CLK4 (CDC like kinase 4): biochemical pActivity 5.9
- MAP4K2 (mitogen-activated protein kinase kinase kinase kinase 2): biochemical pActivity 6.0
- RPS6KA3 (ribosomal protein S6 kinase A3): biochemical pActivity 5.9
- ALK (ALK receptor tyrosine kinase): biochemical pActivity 6.2
- CDK7 (cyclin dependent kinase 7): biochemical pActivity 7.0
- PIM2 (Pim-2 proto-oncogene, serine/threonine kinase): biochemical pActivity 6.0
- ACVR1 (activin A receptor type 1): biochemical pActivity 5.7
- PLK4 (polo like kinase 4): biochemical pActivity 5.5
- EPHA2 (EPH receptor A2): biochemical pActivity 5.7
- MATK (megakaryocyte-associated tyrosine kinase): biochemical pActivity 6.5
- CAMK2G (calcium/calmodulin dependent protein kinase II gamma): biochemical pActivity 6.0
- MAPK13 (mitogen-activated protein kinase 13): biochemical pActivity 6.3
- PRKCQ (protein kinase C theta): biochemical pActivity 7.1
- MAP4K5 (mitogen-activated protein kinase kinase kinase kinase 5): biochemical pActivity 6.0
- CDK1 (cyclin dependent kinase 1): biochemical pActivity 7.5
- PKN2 (protein kinase N2): biochemical pActivity 5.3
- AXL (AXL receptor tyrosine kinase): biochemical pActivity 6.0
- CDK2 (cyclin dependent kinase 2): biochemical pActivity 7.4
- GRK5 (G protein-coupled receptor kinase 5): biochemical pActivity 5.6
- LTK (leukocyte receptor tyrosine kinase): biochemical pActivity 6.2
- ROS1 (ROS proto-oncogene 1, receptor tyrosine kinase): biochemical pActivity 6.6
- CDK8 (cyclin dependent kinase 8): biochemical pActivity 8.7
- LRRK2 (leucine rich repeat kinase 2): biochemical pActivity 6.0
- IRAK1 (interleukin 1 receptor associated kinase 1): biochemical pActivity 5.6
